Compound: PD228833
Species: Homo sapiens
Database: Probes & Drugs

Targets (13):
- TGR: biochemical pActivity 6.95
- CYP3A4 (cytochrome P450 family 3 subfamily A member 4): biochemical pActivity 6.0
- KMT2A (lysine methyltransferase 2A): biochemical pActivity 4.7
- MAPT (microtubule associated protein tau): biochemical pActivity 4.9
- MEN1 (menin 1): biochemical pActivity 4.7
- CYP2C19 (cytochrome P450 family 2 subfamily C member 19): biochemical pActivity 5.6
- CYP2D6 (cytochrome P450 family 2 subfamily D member 6 (gene/pseudogene)): biochemical pActivity 4.85
- CYP1A2 (cytochrome P450 family 1 subfamily A member 2): biochemical pActivity 5.3
- CYP2C9 (cytochrome P450 family 2 subfamily C member 9): biochemical pActivity 7.2
- PKM (pyruvate kinase M1/2): biochemical pActivity 4.4
- ALDH1A1 (aldehyde dehydrogenase 1 family member A1): biochemical pActivity 4.65
- HPGD (15-hydroxyprostaglandin dehydrogenase): biochemical pActivity 4.55
- MCL1 (MCL1 apoptosis regulator, BCL2 family member): biochemical pActivity 5.49
